# arteriovenous malformations of the brain

Organism: Homo sapiens
Source: Rat Genome Database disease ontology annotations
Evidence codes: EXP inferred from experiment; IAGP association of genotype and phenotype; IEP expression pattern; ISO sequence orthology; ISS sequence or structural similarity

A central nervous system benign neoplasm that derives from endothelial cells and that is located in the brain.

Genes annotated directly (20):
- ACVRL1 (activin A receptor like type 1): ISS from MouseDO
- BRAF (B-Raf proto-oncogene, serine/threonine kinase): IAGP from ClinVar PMID:31891627
- CDH2 (cadherin 2): IAGP from ClinVar PMID:25741868
- EGFR (epidermal growth factor receptor): IAGP from ClinVar PMID:25741868
- ENG (endoglin): IAGP from ClinVar PMID:15879500; IAGP PMID:16179574; ISO PMID:24520391; 1 more | disease progression, IAGP PMID:24876084
- FLT1 (fms related receptor tyrosine kinase 1): IEP PMID:11220380
- GLI2 (GLI family zinc finger 2): IAGP from ClinVar PMID:25741868
- IL17RD (interleukin 17 receptor D): IAGP from ClinVar PMID:25741868
- IL6 (interleukin 6): EXP from CTD; IAGP from OMIM
- KDR (kinase insert domain receptor): IEP PMID:11220380
- KRAS (KRas proto-oncogene, GTPase): EXP from CTD; IAGP from OMIM; IAGP from ClinVar PMID:11668624; 4 more
- LEMD3 (LEM domain containing 3): IAGP from ClinVar PMID:25741868
- MAP4K4 (mitogen-activated protein kinase kinase kinase kinase 4): IAGP from ClinVar PMID:25741868
- NLRP3 (NLR family pyrin domain containing 3): IAGP from ClinVar
- NOTCH4 (notch receptor 4): IAGP from ClinVar PMID:25741868; ISO PMID:19546852; ISS from MouseDO
- PITPNM3 (PITPNM family member 3): IAGP from ClinVar PMID:25741868
- PREX2 (phosphatidylinositol-3,4,5-trisphosphate dependent Rac exchange factor 2): IAGP from ClinVar PMID:25741868
- SARS1 (seryl-tRNA synthetase 1): IAGP from ClinVar PMID:25741868
- VEGFA (vascular endothelial growth factor A): IEP PMID:16388189
- ZFYVE16 (zinc finger FYVE-type containing 16): IAGP from ClinVar PMID:25741868

Further genes annotated to more specific terms (2):
- GNA14 (G protein subunit alpha 14)
- KAT6A (lysine acetyltransferase 6A)

Identifier: DOID:0060688
Synonyms: BAVM; Cerebral Arteriovenous Malformation; cerebral arteriovenous malformations; congenital intracranial arteriovenous malformations; intracranial arteriovenous malformation; intracranial arteriovenous malformations
Parent terms: is a central nervous system benign neoplasm; is a arteriovenous malformation; is a intracranial arterial disease; is a Central Nervous System Vascular Malformations
Child terms with annotated genes: CEREBROFACIAL ARTERIOVENOUS METAMERIC SYNDROME (1); Vein of Galen Malformations (1)
